# unfolded protein holdase activity

Organism: Gallus gallus
Source: Gene Ontology annotations
Aspect: molecular function
Evidence codes: IEA electronic annotation

A protein carrier activity that binds to a protein in an unfolded state and escorts it to an acceptor molecule or to a specific location. The unfolded protein carrier prevents aggregation of the target protein while its being delivers to its final destination.

Genes annotated directly: enables, IEA (5):
TIMM10, PFDN5, LOC121107545, PFDN4, PFDN6

Identifier: GO:0140309
Synonyms: holdase; holdase-carrier chaperone; unfolded protein carrier activity
Parent terms: is a protein carrier activity
